Organism: Homo sapiens
Source: Harmonizome dataset COMPARTMENTS Experimental Protein Localization Evidence Scores
Set type: cellular component
Association: protein-cellular component associations by integrating evidence from experimental studies
Measurement: association by data aggregation

Genes (658):
TUFM, GRSF1, CS, HSPA9, LRPPRC, ETFB, TRAP1, COX20, SHMT2, HSPD1, MDH2, AKAP1, TOMM70, CHCHD2, PHB2, ETFA, ATP5F1B, ACAT1, MRPL45, TOMM20, DIABLO, HADHA, TCIRG1, ERAP2, MICOS10,
ARGLU1, ECHS1, IDH3B, ICA1L, YRDC, TIMM9, ZNF862, FASTKD4, OXA1L, PJVK, PITRM1, VPS26C, MTFR1L, ACAD9, APBB2, OCIAD2, DTYMK, ACADM, PRDX1, TOMM22, TACO1, ZNF200, ZNF48, SLC6A14, ACO2,
IDH3A, TST, SLITRK3, APOOL, MRPS28, CHADL, SSBP1, MRPS22, ATP5ME, FMNL3, ME2, CLPP, IMMT, USP25, VWA5B1, ATP5IF1, OGDH, SPACA9, COX6B1, SLC25A13, P4HA1, TOMM6, UQCRQ, DDX49, MAVS,
NDUFAF2, SYNJ2BP, FRMD6, LONP1, CMC2, HDHD5, BAD, BNIP3L, MRPL41, TTC19, SAMM50, TTC27, HADH, COA3, TIMMDC1, MRPS9, GTPBP8, VPS13A, FAHD1, PTCD3, TXN2, GRPEL1, MIPEP, PILRB, MRPL28,
ADGB, KLC4, CHCHD3, FH, KGD4, ARMC10, ETHE1, GSDMC, PCK2, SLC25A31, IARS2, PC, TRIM3, PPM1K, SFXN3, TEFM, COX5B, DLAT, CDC50A, IDH3G, TRIM42, FLOT2, HES6, RAB1A, PNKD,
ZSCAN20, DDT, CASP3, MBTPS2, MACIR, CASP9, SRP19, WDR54, CASP8, TDRD5, MCCC2, SLC25A3, SUV39H2, CHCHD1, HEATR1, HEXD, FUCA2, MOGAT3, WSB1, IMPA1, PNPT1, OXCT1, HCCS, ALKBH4, COQ8B,
KIAA0930, ELK3, CREBL2, CPNE3, YKT6, SCO2, FIRRM, FGL1, MRM1, GCDH, UQCC6, COX10, TYW2, TMEM176A, SFXN2, MTERF3, NCBP1, NT5DC3, NOL6, COA1, DLD, COA6, TAOK3, ABCF2, RALGAPA1,
COA4, MTERF4, ARMC1, VAMP8, SFXN1, SFXN5, SIRT5, SIRT7, LBR, SIRT1, MRPL22, CHAC1, XKR9, KCNMB3, NNT, PLEKHJ1, LRRC57, ECHDC3, MRPL51, MRPL52, FDX1, UBE2F, PLPP2, NF1, KIF20A,
MREG, MYBPC1, USP54, FDXR, WRNIP1, UBE2H, MT-ATP8, COA5, ANKRD34C, MARCHF1, NDUFA8, GLCE, CPT1A, MCM6, DUSP14, SLC25A42, UST, SLIRP, GPATCH8, BARX2, MRPL37, MRPL38, NLN, HSDL2, ABHD11,
HIVEP1, POLR1G, MIGA1, HAL, CCDC102B, HNRNPLL, METTL4, HCFC1, ANKRD13D, TXNRD2, ID3, POLD3, FAM162A, GSE1, ECI2, ALDH7A1, PGF, TSPO, EARS2, CREB3L4, TIMM13, TIMM10, C6orf118, CCDC120, TCF25,
TCF20, NARS2, NUP58, ZG16B, CYCS, SLC1A3, CCNL1, TBC1D32, TMEM126B, TMIGD1, BCAN, TMLHE, RTTN, TNNC1, HRNR, PUS10, FKBP8, FKBP9, YIPF2, OXSR1, DARS2, ZMYM2, DECR1, INTS14, MRPS35,
MRPS31, PAF1, LMTK1, INTS6L, CYC1, SERAC1, ARMC8, DAP3, DLST, USP48, VDAC3, VDAC2, ACSL4, ACSL5, SUCLG2, MUL1, IDH2, RNF10, COX4I1, UQCRC2, UQCRC1, TMEM141, RTKN2, FAM32A, ZMAT2,
TIMCC, TIMM17B, EIF2A, CDK5RAP3, PMPCA, TOP1MT, SMPDL3A, NDUFS2, RNF17, MICOS13, DUS3L, TSPOAP1, LRRC8D, VTA1, SLC6A1, TRIAP1, MPST, NR3C1, SUCLA2, CYB5R1, SOX4, MIMS1, SDHAF4, ZZEF1, MRPL58,
TIMM23, NDUFS3, NDUFS4, VPS35L, AASS, LYSMD2, ICOSLG, MRPL2, MRPL1, MRPL9, RTKN, MEOX1, IDO1, CATSPER2, UQCC3, UQCC2, TMCO6, UACA, ENY2, PIK3CA, AGK, NDUFS8, AAK1, SPSB3, HINT2,
HINT3, ACOT8, ACOT9, IFT27, CARINH, REXO2, CCDC15, TNFRSF1A, CHRD, GCAT, DAP, LRP12, CDK7, UQCC5, OCIAD1, PAGE1, BCL2L1, AFAP1L1, ARG2, PLGRKT, SPATA7, PTRH2, MFSD12, GART, FRAT2,
MTIF3, MTIF2, OTUB1, NPTN, MTPAP, RPL8, FASTK, PFKL, ZDHHC20, THNSL1, ATRNL1, ZNF428, WNT7A, COX6C, XK, COQ5, ATRX, GNL3L, CBX6, ACADSB, MRPS15, MRPS14, MRPS11, MRPS10, TMEM68,
PAXBP1, ZSCAN16, S100A10, OTC, ULK4, ARNT2, CMC4, TOMM40, MAN1A1, MGME1, C18orf63, TEX47, BTN2A2, SMAD1, CUEDC1, BRD8, RBFA, ABCG1, GLRX5, TTI1, ACO1, ADNP2, MRPS18C, METRN, FIS1,
ZMIZ2, ZNF782, ZNF787, UBE3B, UBE3C, MTFR1, MTFR2, GLOD5, TBC1D16, TBC1D15, FAM222A, CTNNBIP1, GFER, PRKAR2B, LAMB3, MCCC1, GLT8D1, SERPINB1, EXD2, HFE, SLC35F2, MPC1, MMAB, PPA2, RMND1,
TRPT1, MRPS7, MRPS5, PLCD3, BCL2L13, OTULIN, ZCCHC24, TIMM44, PTPN18, MPDU1, LPCAT3, PSMB3, CIBAR1, MTCH2, MTARC1, TTC28, TTC24, MCL1, STEEP1, C14orf119, UFD1, ILF3, NGLY1, ALDH1B1, SREK1,
MTX1, C1QBP, ABCB7, ABCB8, LRP4, PDHX, TTC21B, SPATA9, FGFR1OP2, TRAPPC1, TSLIG2, TSEN54, LRRK1, MRPL10, NFKB1, SIAH1, RMDN3, ALDH5A1, NRDE2, LIAS, AFF4, GLUL, SDS, NFKBID, CHCHD5,
ZNF510, NRP1, AGAP2, MORN4, SCUBE2, SMIM14, DCPS, ANKRD52, KBTBD7, ITGB5, IMMP2L, COX14, PRDX5, ACADL, ZC2HC1C, TRAF6, HOXB9, DHRS7, ELMOD3, CCDC83, CMSS1, TXNDC16, VEGFA, AARS2, EXOC3,
DHX30, NDUFB5, NDUFB4, CCDC90B, DBT, GATB, SS18L2, PRELID1, FAM171B, TRMT10C, CHRDL2, IFT57, SLC25A22, SLC25A26, SLC25A24, SLC25A25, PSTPIP2, SNX19, BOD1L1, SPARC, TBL2, ANKRD44, PHB1, UPP2, RRP15,
SLC37A4, BFSP1, FAM216A, TSFM, MRPS34, DDX23, TIMM8A, MSI1, COQ3, IFI6, NKTR, GTPBP3, PCGF3, AURKAIP1, TTLL4, PPP1R7, TTC3, IL18R1, EFNB2, TIMM29, RAD51, MPP7, BRPF3, LUZP6, DNAJA3,
MRPL23, SRBD1, RNF138, MYO1C, ANAPC13, TRNT1, BMP6, RASSF8, NOA1, CPOX, ATP5F1A, ATP5PF, ATP5PD, ATP5PO, ACAA2, NDUFA12, NDUFA13, ALDH1L2, MRM3, ZKSCAN1, ZNF670, MGST1, LSS, ANGEL2, MANBAL,
EIF4E2, WDR70, MRPS23, MRPS25, BDH1, CCM2, CHMP2B, ALDH18A1, APOO, CCDC51, MIX23, ALAS1, ZNFX1, MRPL42, MRPL40, MRPL47, MRPL44, NEK9, ACADVL, MRPS26, PCF11, PPCS, ANKRD37, ITPK1, MXD1,
CD83, GALNT18, AFG3L2, ARL6IP4, SPTLC2, NDUFAF4, TIMM50, AGBL3, GSTP1, SDHA, TOMM5, TTC32, MSANTD2, CPT2, ERAL1, ZC3H8, MECR, BCKDK, OMA1, PARL, ZNF211, GABPB1, CMPK2, ALDH6A1, CEP72,
SMG9, GREB1L, NGDN, TNRC18, GSK3A, TFAM, LACTB, KCTD6

Gene list: mitochondrion
A semiautonomous, self replicating organelle that occurs in varying numbers, shapes, and sizes in the cytoplasm of virtually all eukaryotic cells. It is notably the site of tissue respiration. (Gene Ontology, GO_0005739)
